Organism: Mus musculus
Source: CellMarker 2.0
Tissue: Bone
Condition: normal

Marker genes (7):
- CS6-1: experiment (PMID 34880220)
- CS6-2: experiment (PMID 34880220)
- CS6-3: experiment (PMID 34880220)
- CS6-4: experiment (PMID 34880220)
- CS6-5: experiment (PMID 34880220)
- CS6-6: experiment (PMID 34880220)
- CS6-7: experiment (PMID 34880220)

Cell type: Mesenchymal cell, Bone
Cell Ontology: CL:0008019
Papers: Single-cell analysis identifies a key role for Hhip in murine coronal suture development. Nature communications 2021 (PMID 34880220)
